Organism: Homo sapiens
Source: Harmonizome dataset HMDB Metabolites of Enzymes
Set type: metabolite
Association: protein-metabolite associations by manual literature curation
Measurement: association by literature curation

Genes (34):
APOA5, MOGAT3, PNLIP, PLB1, APOB, LIPC, PNPLA3, LIPE, P4HB, CETP, CD36, PNLIPRP1, CEL, APOC3, APOA4, LIPG, PNPLA4, CPT1A, MGLL, MOGAT1, LIPF, DGAT1, LPL, APOE, SLC27A1,
CPT2, LIPA, DGAT2, PNLIPRP2, APOA1, CPT1B, MTTP, MOGAT2, CES1

Set: TG(20:3(5Z,8Z,11Z)/22:6(4Z,7Z,10Z,13Z,16Z,19Z)/20:5(5Z,8Z,11Z,14Z,17Z))
Link: http://www.hmdb.ca/metabolites/HMDB51387
